Organism: Mus musculus
Source: miEAA, GO Annotations indirect mature

microRNAs (5):
mmu-miR-7b-5p mmu-miR-7a-1-3p mmu-miR-124-3p mmu-miR-7a-2-3p mmu-miR-324-3p

microRNA set: regulation of exocytic insertion of neurotransmitter receptor to postsynaptic membrane (GO:0099145)
